Organism: Homo sapiens
Source: Enrichr library CellMarker Augmented 2021
Set type: marker genes of a cell type
Resource: http://biocc.hrbmu.edu.cn/CellMarker/

Genes (9):
THY1, TFRC, POU5F1, NES, CD34, PECAM1, SOX2, KIT, TNFRSF8

Gene list: Stem cell:Blood Vessel
